Disease: Usher Syndrome, Type I
Species: Homo sapiens
Database: DisGeNET, all sources
UMLS: C1568247
Class: Disease or Syndrome

Score 0.3 or more (6):
- MYO7A (myosin VIIA)
- CDH23 (cadherin related 23)
- USH1C (USH1 protein network component harmonin)
- PCDH15 (protocadherin related 15)
- USH1G (USH1 protein network component sans)
- CIB2 (calcium and integrin binding family member 2)

Score 0.1 to 0.3 (4):
- ESPN (espin)
- ADGRV1 (adhesion G protein-coupled receptor V1)
- OTOP2 (otopetrin 2)
- CDH23-AS1 (CDH23 antisense RNA 1)

Score below 0.1, mostly text-mined (13):
USH2A ALDH7A1 GC GNAT2 OMP PLXNA2 PRPH2 RLBP1 TYR USH1E PATJ USH1H USH1K
